GO term: L-alanine:glyoxylate transaminase activity
Species: Saccharomyces cerevisiae S288C
Database: Gene Ontology annotations
Description: Catalysis of the reaction: L-alanine + glyoxylate = pyruvate + glycine.
Identifier: GO:0008453
Synonyms: alanine-glyoxylate aminotransferase activity; alanine-glyoxylate transaminase activity
Parent terms: is a L-alanine:oxo-acid transaminase activity
Aspect: molecular function
Evidence codes: IBA biological aspect of ancestor; IDA direct assay; IEA electronic annotation; IMP mutant phenotype; RCA reviewed computational analysis

Genes annotated directly (1):
- AGX1 (alanine--glyoxylate transaminase): enables, IMP PMID:14745783; IDA PMID:16226833; IEA; IBA; 2 more
